GO term: ferrous iron binding
Species: Canis lupus familiaris
Database: Gene Ontology annotations
Description: Binding to a ferrous iron ion, Fe(II).
Identifier: GO:0008198
Parent terms: is a iron ion binding
Aspect: molecular function
Evidence codes: IBA biological aspect of ancestor; IEA electronic annotation

Genes annotated directly (1):
- A0A8I3NLQ4: enables, IBA

Genes annotated directly: enables, IBA; IEA (21):
- ALKBH2 (alkB homolog 2, alpha-ketoglutarate dependent dioxygenase)
- EGLN2 (egl-9 family hypoxia inducible factor 2)
- LOC119877428 (ferritin heavy chain-like)
- ISCU (iron-sulfur cluster assembly enzyme)
- ALKBH1 (alkB homolog 1, histone H2A dioxygenase)
- A0A8I3S221
- LOC484507 (ferritin light chain-like)
- LOC119878918 (ferritin heavy chain-like)
- FTH1 (ferritin heavy chain 1)
- LOC102154317 (ferritin light chain-like)
- A0A8I3NVC2
- FTL (ferritin light chain)
- LOC119868428 (ferritin light chain-like)
- EGLN1 (egl-9 family hypoxia inducible factor 1)
- EGLN3 (egl-9 family hypoxia inducible factor 3)
- CDO1 (cysteine dioxygenase type 1)
- A0A8I3P3K6
- A0A8I3PJ77
- A0A8I3MXD9
- LOC608550 (ferritin heavy chain-like)
- A0A8I3NVK3

Genes annotated directly: enables, IEA (8):
PHYH, A0A8I3P4S2, FTO, TET2, FXN, HIF1AN, SNCA, HAAO
